Organism: Mus musculus
Source: miEAA, NPInter mature

microRNAs (1):
mmu-miR-103-3p

microRNA set: lncWDR59
